# gluconeogenesis

Organism: Xenopus laevis
Source: Gene Ontology annotations
Aspect: biological process
Evidence codes: IEA electronic annotation

The formation of glucose from noncarbohydrate precursors, such as pyruvate, amino acids and glycerol.

Genes annotated directly: acts upstream of or within, IEA (21):
- ppargc1a.S (PPARG coactivator 1 alpha S homeolog)
- pc.L (pyruvate carboxylase L homeolog)
- gpi.S (glucose-6-phosphate isomerase S homeolog)
- gpi.L (glucose-6-phosphate isomerase L homeolog)
- g6pc1.2.L (glucose-6-phosphatase, catalytic subunit 1, gene 2 L homeolog)
- fbp1.S (fructose-bisphosphatase 1 S homeolog)
- g6pc1.2.S (glucose-6-phosphatase, catalytic subunit 1, gene 2 S homeolog)
- g6pc1.S (glucose-6-phosphatase, catalytic subunit 1, gene 1 S homeolog)
- tpi1.L (triosephosphate isomerase 1 L homeolog)
- g6pc1.L (glucose-6-phosphatase, catalytic subunit 1, gene 1 L homeolog)
- tpi1.S (triosephosphate isomerase 1 S homeolog)
- g6pc1.3.L (glucose-6-phosphatase, catalytic subunit 1, gene 3 L homeolog)
- ppargc1a.L (PPARG coactivator 1 alpha L homeolog)
- fbp1.L (fructose-bisphosphatase 1 L homeolog)
- fbp2.L (fructose-bisphosphatase 2 L homeolog)
- g6pc3.L (glucose 6 phosphatase, catalytic 3 L homeolog)
- pck1.S (phosphoenolpyruvate carboxykinase 1 S homeolog)
- g6pc1.3.S (glucose-6-phosphatase, catalytic subunit 1, gene 3 S homeolog)
- pck2.S (phosphoenolpyruvate carboxykinase 2 (mitochondrial) S homeolog)
- pck1.L (phosphoenolpyruvate carboxykinase 1 L homeolog)
- pck2.L (phosphoenolpyruvate carboxykinase 2 (mitochondrial) L homeolog)

Identifier: GO:0006094
Synonyms: glucose biosynthesis; glucose biosynthetic process
Parent terms: is a glucose metabolic process; is a hexose biosynthetic process
